# PCCB

Organism: Homo sapiens
Source: miEAA, NPInter mature

microRNAs (2):
hsa-miR-615-3p hsa-miR-378a-5p
